# mitochondrial transcription factor activity

Organism: Homo sapiens
Source: Gene Ontology annotations
Aspect: molecular function
Evidence codes: IBA biological aspect of ancestor; IDA direct assay; IEA electronic annotation; IMP mutant phenotype

Interacting with the mitochondrial promoter DNA to modulate transcription by the mitochondrial RNA polymerase.

Genes annotated directly (4):
- FOXO3 (forkhead box O3): enables, IMP (part of cellular response to glucose starvation) PMID:29445193; IEA
- TFAM (transcription factor A, mitochondrial): enables, IMP PMID:22037171; IDA (part of mitochondrial transcription) PMID:2628167; IBA; IEA
- TFB1M (transcription factor B1, mitochondrial): enables, IBA
- TFB2M (transcription factor B2, mitochondrial): enables, IDA PMID:12068295; IDA PMID:29149603; IBA

Identifier: GO:0034246
Synonyms: mitochondrial polymerase transcription factor activity; mitochondrial RNA polymerase binding promoter specificity activity; mitochondrial RNA polymerase core promoter proximal region sequence-specific DNA binding transcription factor activity; mitochondrial RNA polymerase core promoter sequence-specific DNA binding transcription factor activity; mitochondrial RNA polymerase transcription factor activity, sequence-specific DNA binding; mitochondrial sequence-specific DNA binding transcription factor activity
Parent terms: is a transcription regulator activity
